Regulator: SOX10 (SRY-box transcription factor 10)
Organism: Homo sapiens
Source: RegNetwork

Targets (38):
ALX4, CEBPA, COL11A2, DLX5, EDNRB, EGR2, GJB1, GJC2, HHEX, HIVEP1, HOXA3, HOXC4, JUN, MBP, MEOX1, MIA, MITF, MPZ, NES, NMI, OLIG2, PAX3, PAX6, PMP22, POU3F2,
POU3F3, POU5F1, PRRX1, PRRX2, RET, SOX10, SP1, SUMO1, SUMO2, SUMO3, TCF12, UBE2I, UTF1
